GO term: positive regulation of late endosome to lysosome transport
Species: Rattus norvegicus
Database: Gene Ontology annotations
Description: Any process that activates or increases the frequency, rate or extent of late endosome to lysosome transport.
Identifier: GO:1902824
Synonyms: up regulation of late endosome to lysosome transport; up-regulation of late endosome to lysosome transport; upregulation of late endosome to lysosome transport
Parent terms: is a regulation of late endosome to lysosome transport; is a positive regulation of vacuolar transport
Regulates: positively regulates late endosome to lysosome transport
Aspect: biological process
Evidence codes: IMP mutant phenotype; ISO sequence orthology

Genes annotated directly (2):
- Stx11 (syntaxin 11): involved in, ISO
- Arf1 (ARF GTPase 1): involved in, IMP PMID:21421027
